Organism: Homo sapiens
Source: Enrichr library PheWeb 2019
Set type: genes mapped to variants associated with a trait
Resource: http://pheweb.sph.umich.edu/

Genes (14):
- ATOH1 (atonal bHLH transcription factor 1)
- CACNA2D3 (calcium voltage-gated channel auxiliary subunit alpha2delta 3)
- CCDC112 (coiled-coil domain containing 112)
- CCL23 (C-C motif chemokine ligand 23)
- CHSY1 (chondroitin sulfate synthase 1)
- FSTL5 (follistatin like 5)
- LARP1 (La ribonucleoprotein 1, translational regulator)
- NR5A2 (nuclear receptor subfamily 5 group A member 2)
- OR1N1 (olfactory receptor family 1 subfamily N member 1)
- OR1N2 (olfactory receptor family 1 subfamily N member 2)
- PHF8 (PHD finger protein 8)
- POLR1F (RNA polymerase I subunit F)
- RP11-62N21.1
- UAP1L1 (UDP-N-acetylglucosamine pyrophosphorylase 1 like 1)

Gene list: Orthostatic hypotension
